Organism: Gallus gallus
Source: miEAA, miRBase Seed family mature

microRNAs (1):
gga-miR-6689-3p

microRNA set: GAUGGCG
